microRNA set: NONHSAG029769
Species: Homo sapiens
Database: miEAA, NPInter precursor

microRNAs (2):
hsa-mir-107, hsa-mir-6838
